Organism: Homo sapiens
Source: Harmonizome dataset TISSUES Text-mining Tissue Protein Expression Evidence Scores
Set type: tissue
Association: protein-tissue associations from automated text-mining of biomedical literature
Measurement: association by text-mining

Genes (17):
ARID5B, RGCC, SPEG, TRHR, USF2, TYRP1, TYR, USF1, TAGLN, MITF, DCT, KITLG, DLX1, CHAT, EPHA2, TWIST1, TRH

Gene set: neural crest cell line
